# histone acetyltransferase complex (GO:0000123)

Organism: Homo sapiens
Source: miEAA, GO Annotations indirect mature

microRNAs (606):
hsa-miR-200c-3p, hsa-miR-6821-3p, hsa-miR-5681a, hsa-miR-6729-3p, hsa-miR-1285-5p, hsa-miR-548d-3p, hsa-miR-381-3p, hsa-miR-5006-3p, hsa-miR-4447, hsa-miR-4736, hsa-miR-6841-5p, hsa-miR-548an, hsa-miR-4776-5p, hsa-miR-758-3p, hsa-miR-3616-3p, hsa-miR-26a-5p, hsa-miR-6127, hsa-miR-891a-3p, hsa-miR-23b-3p, hsa-miR-4468, hsa-miR-3652, hsa-miR-3197, hsa-miR-7850-5p, hsa-miR-211-5p, hsa-miR-935,
hsa-miR-6802-3p, hsa-miR-6790-3p, hsa-miR-4795-5p, hsa-miR-3065-3p, hsa-miR-6132, hsa-miR-6827-5p, hsa-let-7g-3p, hsa-miR-548ac, hsa-miR-5698, hsa-miR-4517, hsa-miR-7110-3p, hsa-miR-320e, hsa-miR-4430, hsa-miR-545-5p, hsa-miR-6881-5p, hsa-miR-4688, hsa-miR-6820-5p, hsa-miR-4753-3p, hsa-miR-6855-5p, hsa-miR-500b-3p, hsa-miR-5571-3p, hsa-miR-4635, hsa-miR-4789-5p, hsa-miR-4700-3p, hsa-miR-4665-3p,
hsa-miR-1226-5p, hsa-miR-571, hsa-miR-4639-3p, hsa-miR-498-5p, hsa-miR-6732-5p, hsa-miR-6769b-5p, hsa-miR-510-3p, hsa-miR-877-3p, hsa-miR-6891-5p, hsa-miR-5584-5p, hsa-miR-4480, hsa-miR-5011-5p, hsa-miR-6883-5p, hsa-miR-5681b, hsa-miR-4433b-3p, hsa-miR-4770, hsa-miR-4784, hsa-miR-127-5p, hsa-miR-25-3p, hsa-miR-555, hsa-miR-374a-5p, hsa-miR-215-5p, hsa-miR-3606-5p, hsa-miR-93-5p, hsa-miR-1234-3p,
hsa-miR-3183, hsa-miR-215-3p, hsa-miR-548as-3p, hsa-miR-3689a-3p, hsa-miR-6757-5p, hsa-miR-625-5p, hsa-miR-3934-3p, hsa-miR-3927-3p, hsa-miR-3179, hsa-miR-3143, hsa-miR-4428, hsa-miR-6512-5p, hsa-miR-4666a-3p, hsa-miR-7108-5p, hsa-miR-6870-3p, hsa-miR-377-5p, hsa-miR-30a-3p, hsa-miR-6787-3p, hsa-miR-6755-5p, hsa-miR-4668-5p, hsa-miR-6844, hsa-miR-541-5p, hsa-miR-34b-5p, hsa-miR-3135b, hsa-miR-671-5p,
hsa-miR-6770-5p, hsa-miR-4298, hsa-miR-383-3p, hsa-miR-4694-3p, hsa-miR-4723-5p, hsa-miR-365a-3p, hsa-miR-7111-3p, hsa-miR-3128, hsa-miR-4754, hsa-miR-16-5p, hsa-miR-103a-3p, hsa-miR-6854-5p, hsa-miR-124-3p, hsa-miR-6756-5p, hsa-miR-142-3p, hsa-miR-211-3p, hsa-miR-1305, hsa-miR-382-3p, hsa-miR-183-5p, hsa-miR-4282, hsa-miR-6500-3p, hsa-miR-4665-5p, hsa-miR-98-5p, hsa-miR-149-3p, hsa-miR-6825-5p,
hsa-miR-628-3p, hsa-miR-5582-5p, hsa-miR-93-3p, hsa-miR-4264, hsa-miR-4797-3p, hsa-miR-6735-3p, hsa-miR-6838-5p, hsa-miR-5088-5p, hsa-miR-1343-5p, hsa-miR-4722-3p, hsa-miR-769-5p, hsa-miR-590-5p, hsa-miR-4280, hsa-miR-6754-5p, hsa-miR-8063, hsa-miR-6511a-5p, hsa-miR-548c-3p, hsa-miR-4731-5p, hsa-miR-5187-3p, hsa-miR-3714, hsa-miR-2467-3p, hsa-miR-365b-3p, hsa-miR-2681-5p, hsa-miR-1972, hsa-miR-548x-3p,
hsa-miR-663b, hsa-miR-30a-5p, hsa-miR-4742-3p, hsa-miR-192-3p, hsa-miR-6743-5p, hsa-miR-222-3p, hsa-miR-548q, hsa-miR-3685, hsa-miR-548ar-3p, hsa-miR-6822-3p, hsa-miR-4755-5p, hsa-miR-4721, hsa-miR-1264, hsa-miR-1202, hsa-miR-6889-5p, hsa-miR-3191-3p, hsa-miR-3689c, hsa-miR-6866-3p, hsa-miR-4435, hsa-miR-6858-3p, hsa-miR-106b-5p, hsa-miR-3913-5p, hsa-miR-1255a, hsa-miR-7157-3p, hsa-miR-3664-5p,
hsa-miR-3150a-3p, hsa-miR-8079, hsa-miR-6832-5p, hsa-miR-7855-5p, hsa-miR-4287, hsa-miR-649, hsa-miR-376c-3p, hsa-miR-4451, hsa-miR-615-3p, hsa-miR-1225-3p, hsa-miR-627-5p, hsa-miR-6871-5p, hsa-miR-4761-3p, hsa-miR-23a-3p, hsa-miR-1286, hsa-miR-526b-5p, hsa-miR-450a-2-3p, hsa-miR-181d-3p, hsa-miR-30b-5p, hsa-miR-338-5p, hsa-miR-6739-5p, hsa-miR-6794-3p, hsa-miR-1908-5p, hsa-miR-6733-5p, hsa-miR-5589-5p,
hsa-miR-3928-5p, hsa-miR-4328, hsa-miR-3919, hsa-miR-1273h-5p, hsa-miR-3972, hsa-miR-5586-3p, hsa-miR-654-5p, hsa-miR-6773-3p, hsa-miR-219b-3p, hsa-miR-4719, hsa-miR-545-3p, hsa-miR-32-5p, hsa-miR-335-5p, hsa-miR-100-5p, hsa-miR-802, hsa-miR-302c-5p, hsa-miR-122-5p, hsa-miR-765, hsa-miR-92a-1-5p, hsa-miR-601, hsa-miR-573, hsa-miR-6797-5p, hsa-miR-196a-3p, hsa-miR-4659b-5p, hsa-miR-5680,
hsa-miR-19b-3p, hsa-miR-30b-3p, hsa-miR-4306, hsa-miR-410-3p, hsa-let-7a-3p, hsa-miR-4472, hsa-miR-1204, hsa-miR-4691-5p, hsa-miR-214-3p, hsa-miR-7109-5p, hsa-miR-491-5p, hsa-miR-4705, hsa-miR-548av-3p, hsa-miR-6757-3p, hsa-miR-33a-3p, hsa-miR-30e-5p, hsa-miR-513c-3p, hsa-miR-539-3p, hsa-miR-5088-3p, hsa-miR-4662a-5p, hsa-let-7a-2-3p, hsa-miR-1185-1-3p, hsa-miR-8085, hsa-miR-204-5p, hsa-miR-574-3p,
hsa-miR-24-3p, hsa-miR-141-5p, hsa-miR-3154, hsa-miR-219a-2-3p, hsa-miR-548j-3p, hsa-miR-7106-3p, hsa-miR-660-3p, hsa-miR-574-5p, hsa-miR-17-5p, hsa-miR-3200-5p, hsa-miR-4699-5p, hsa-miR-3616-5p, hsa-miR-548z, hsa-miR-1256, hsa-miR-193a-5p, hsa-miR-1910-3p, hsa-miR-4516, hsa-miR-300, hsa-miR-6865-3p, hsa-miR-7515, hsa-miR-8068, hsa-miR-34c-3p, hsa-miR-6887-5p, hsa-miR-1303, hsa-miR-3153,
hsa-miR-7155-5p, hsa-miR-6780a-5p, hsa-miR-4268, hsa-miR-6879-3p, hsa-miR-7975, hsa-miR-4465, hsa-miR-521, hsa-miR-181a-5p, hsa-miR-193b-3p, hsa-miR-6885-3p, hsa-miR-548e-3p, hsa-miR-873-3p, hsa-miR-3189-5p, hsa-miR-1296-3p, hsa-miR-6508-5p, hsa-miR-650, hsa-miR-1238-5p, hsa-miR-30c-5p, hsa-miR-548s, hsa-miR-8073, hsa-miR-651-3p, hsa-miR-517-5p, hsa-miR-4525, hsa-miR-4528, hsa-miR-4481,
hsa-miR-1252-3p, hsa-miR-1207-5p, hsa-miR-3170, hsa-miR-3622a-5p, hsa-let-7c-5p, hsa-miR-3187-3p, hsa-miR-6817-3p, hsa-miR-1228-5p, hsa-miR-424-5p, hsa-miR-4668-3p, hsa-let-7b-5p, hsa-miR-5585-3p, hsa-miR-4684-3p, hsa-miR-4763-3p, hsa-miR-200b-3p, hsa-miR-6133, hsa-miR-4454, hsa-miR-26b-5p, hsa-miR-6801-5p, hsa-miR-3192-5p, hsa-miR-6777-5p, hsa-miR-6715a-3p, hsa-miR-4709-3p, hsa-miR-6744-5p, hsa-miR-623,
hsa-miR-6831-5p, hsa-miR-130b-5p, hsa-miR-328-5p, hsa-miR-562, hsa-miR-8485, hsa-miR-2682-5p, hsa-miR-2114-3p, hsa-miR-1272, hsa-miR-4701-5p, hsa-miR-1245b-3p, hsa-miR-1296-5p, hsa-miR-1914-5p, hsa-miR-449b-3p, hsa-miR-30d-5p, hsa-miR-181d-5p, hsa-miR-6808-5p, hsa-miR-15a-5p, hsa-miR-1297, hsa-miR-3122, hsa-miR-1301-3p, hsa-miR-6727-3p, hsa-miR-10b-5p, hsa-miR-7-5p, hsa-miR-4441, hsa-miR-125b-5p,
hsa-miR-493-5p, hsa-miR-548ae-3p, hsa-miR-6782-5p, hsa-miR-6823-3p, hsa-miR-3681-3p, hsa-miR-216a-3p, hsa-miR-148a-3p, hsa-miR-548bb-3p, hsa-miR-145-5p, hsa-miR-483-5p, hsa-miR-6818-5p, hsa-miR-3606-3p, hsa-miR-5093, hsa-miR-7107-5p, hsa-miR-4260, hsa-miR-6088, hsa-miR-149-5p, hsa-miR-1-3p, hsa-miR-6830-3p, hsa-miR-106a-3p, hsa-miR-4539, hsa-miR-92b-5p, hsa-miR-188-3p, hsa-miR-4765, hsa-miR-548aj-3p,
hsa-miR-6833-3p, hsa-miR-1245a, hsa-miR-4664-3p, hsa-miR-5692a, hsa-miR-155-5p, hsa-miR-921, hsa-miR-4758-5p, hsa-miR-92a-2-5p, hsa-miR-219a-1-3p, hsa-miR-4650-5p, hsa-miR-663a, hsa-miR-193b-5p, hsa-miR-513a-3p, hsa-miR-92b-3p, hsa-miR-6507-3p, hsa-miR-1322, hsa-miR-548ah-3p, hsa-miR-6836-5p, hsa-miR-575, hsa-miR-6079, hsa-let-7b-3p, hsa-miR-6734-5p, hsa-miR-6134, hsa-miR-4768-3p, hsa-miR-3974,
hsa-miR-6510-5p, hsa-miR-6787-5p, hsa-miR-6736-3p, hsa-miR-130b-3p, hsa-miR-3127-3p, hsa-miR-1248, hsa-miR-512-5p, hsa-miR-331-3p, hsa-miR-6840-3p, hsa-miR-6867-5p, hsa-miR-6834-5p, hsa-miR-9500, hsa-miR-548am-3p, hsa-miR-3175, hsa-miR-384, hsa-miR-6809-3p, hsa-miR-497-5p, hsa-miR-4257, hsa-miR-484, hsa-miR-6763-5p, hsa-miR-1185-2-3p, hsa-miR-937-5p, hsa-miR-6804-5p, hsa-miR-150-5p, hsa-miR-325,
hsa-miR-504-3p, hsa-miR-125a-5p, hsa-miR-4758-3p, hsa-miR-4797-5p, hsa-miR-185-5p, hsa-miR-588, hsa-let-7f-1-3p, hsa-miR-6129, hsa-miR-487a-3p, hsa-miR-501-5p, hsa-miR-324-3p, hsa-miR-98-3p, hsa-miR-942-5p, hsa-miR-4676-5p, hsa-miR-6795-5p, hsa-miR-138-5p, hsa-miR-4745-5p, hsa-miR-485-3p, hsa-miR-5699-5p, hsa-miR-6771-3p, hsa-miR-4270, hsa-miR-7150, hsa-miR-4706, hsa-miR-6803-5p, hsa-miR-4680-3p,
hsa-miR-6769a-3p, hsa-let-7f-2-3p, hsa-miR-6737-3p, hsa-miR-5193, hsa-miR-4427, hsa-miR-488-3p, hsa-miR-541-3p, hsa-miR-3620-3p, hsa-miR-543, hsa-miR-6785-5p, hsa-miR-143-3p, hsa-miR-595, hsa-miR-6730-5p, hsa-miR-4423-3p, hsa-miR-17-3p, hsa-miR-6794-5p, hsa-miR-129-5p, hsa-miR-1251-5p, hsa-miR-143-5p, hsa-miR-4642, hsa-miR-885-3p, hsa-miR-6766-5p, hsa-miR-6769b-3p, hsa-miR-511-5p, hsa-miR-548g-3p,
hsa-miR-6499-3p, hsa-miR-4762-3p, hsa-miR-4776-3p, hsa-miR-3150b-3p, hsa-let-7a-5p, hsa-miR-548a-3p, hsa-miR-10a-5p, hsa-miR-3177-5p, hsa-miR-1277-5p, hsa-miR-3194-5p, hsa-miR-154-3p, hsa-miR-107, hsa-miR-6756-3p, hsa-miR-6765-5p, hsa-miR-3163, hsa-miR-539-5p, hsa-miR-6515-5p, hsa-miR-4524a-3p, hsa-miR-128-3p, hsa-miR-5590-5p, hsa-miR-1260b, hsa-miR-6751-5p, hsa-miR-5702, hsa-miR-4463, hsa-miR-221-5p,
hsa-miR-6806-3p, hsa-miR-5693, hsa-miR-9-5p, hsa-miR-5703, hsa-miR-6752-3p, hsa-miR-4524b-3p, hsa-miR-1255b-5p, hsa-miR-1249-5p, hsa-miR-6893-5p, hsa-miR-4659a-5p, hsa-miR-3174, hsa-miR-195-5p, hsa-miR-342-5p, hsa-miR-34a-5p, hsa-miR-6728-5p, hsa-miR-6779-5p, hsa-miR-3614-5p, hsa-miR-92a-3p, hsa-miR-4749-5p, hsa-miR-4756-3p, hsa-miR-320a-3p, hsa-miR-8081, hsa-miR-4301, hsa-miR-766-5p, hsa-miR-6861-3p,
hsa-miR-6799-5p, hsa-miR-6870-5p, hsa-miR-4443, hsa-miR-7111-5p, hsa-miR-4716-3p, hsa-miR-6885-5p, hsa-miR-4271, hsa-miR-548aq-3p, hsa-miR-4641, hsa-miR-188-5p, hsa-miR-1260a, hsa-miR-4434, hsa-miR-7856-5p, hsa-miR-378a-5p, hsa-miR-5572, hsa-miR-1287-3p, hsa-miR-15b-5p, hsa-miR-3619-3p, hsa-miR-1275, hsa-miR-4510, hsa-miR-6792-3p, hsa-miR-4311, hsa-miR-449c-5p, hsa-miR-6086, hsa-miR-3156-3p,
hsa-miR-4289, hsa-miR-548f-3p, hsa-miR-6130, hsa-miR-192-5p, hsa-miR-4781-5p, hsa-miR-548h-3p, hsa-miR-4728-5p, hsa-miR-140-5p, hsa-miR-8067, hsa-miR-6828-5p, hsa-miR-5010-3p, hsa-miR-4316, hsa-miR-2277-3p, hsa-miR-4425, hsa-miR-1302, hsa-miR-924, hsa-miR-4655-5p, hsa-miR-4723-3p, hsa-miR-6731-5p, hsa-miR-5010-5p, hsa-miR-6769a-5p, hsa-miR-194-5p, hsa-miR-181b-5p, hsa-miR-182-5p, hsa-miR-141-3p,
hsa-miR-200a-3p, hsa-miR-7851-3p, hsa-miR-5187-5p, hsa-miR-3173-3p, hsa-miR-4654, hsa-miR-5008-3p, hsa-miR-1294, hsa-miR-940, hsa-miR-429, hsa-miR-4769-5p, hsa-miR-3689b-3p, hsa-let-7e-5p, hsa-miR-21-5p, hsa-miR-4768-5p, hsa-miR-218-5p, hsa-miR-486-3p, hsa-miR-7106-5p, hsa-miR-548az-3p, hsa-miR-1180-3p, hsa-miR-411-5p, hsa-miR-432-5p, hsa-miR-6873-3p, hsa-miR-6126, hsa-miR-6835-5p, hsa-miR-6864-5p,
hsa-miR-197-3p, hsa-miR-939-5p, hsa-miR-1976, hsa-miR-19a-3p, hsa-miR-5683, hsa-miR-4684-5p
